Organism: Homo sapiens
Source: Enrichr library Rare Diseases AutoRIF ARCHS4 Predictions
Set type: genes associated with a disease
Resource: https://amp.pharm.mssm.edu/geneshot/

Genes (200):
NUCB1 MPEG1 CYBB SLC8B1 HCLS1 MGAT1 ELL SBNO2 SIRPA CTSZ TOM1 MVP IFNGR2 CCR1 TNFAIP2 LYN OGFRL1 MAPKAPK2 CASP5 CEBPB TBC1D2B LGALS9 AOAH RPS6KA1 N4BP1
RXRA AQP9 HELZ2 EPHX1 TNFRSF1A RNF149 ITM2B PFKFB3 LCP2 RASSF5 CFLAR FMNL1 TYMP LCP1 UNC93B1 C5AR1 EHBP1L1 MAN2B1 TEP1 HLA-B NCF2 CD14 LITAF APOL6 CHST15
PLAUR LRP10 AMPD3 MCL1 GRAMD1A SUSD6 SECTM1 STX11 NAMPT THEMIS2 GAK ICAM1 NINJ1 PSAP HLA-A ADCY7 ISY1-RAB43 PLEKHO2 VASP SAMHD1 RIPK1 SQOR ARAP1 SOD2 NPL
HCK ACSL1 ITGAX IL13RA1 CREG1 STAT6 NLRC5 SLC43A2 NIBAN1 TRAF1 PARP10 LILRB2 CYTH1 ADGRE5 PPM1M PACSIN2 ARHGAP27 FOSL2 NCKAP1L SMAP2 FCGR2C DDX60L STK40 BACH1 H6PD
TRIM25 PLCB2 DHX58 ARRB2 DTX3L OSCAR MOB3C MX2 SLC6A6 PTAFR C1RL TLR8 IGF2R IL17RA TLR1 DOCK8 IL6R MYD88 VSIR FURIN MYO9B LILRB3 KHNYN RNF19B SPI1
MYO1F NFKB2 STXBP2 ADGRE2 OGFR BCL3 KCNQ1 TLR2 IRF9 SIGLEC1 IL10RA LILRA6 EFHD2 HLA-E TLN1 IRAK3 LAP3 BCL6 ANXA11 EHD1 CSF2RB PARP12 ARHGEF11 ERAP1 ELF4
GK TICAM1 NOD2 CD4 PIK3AP1 PTPRJ GBP2 ZC3H12A SLC15A3 DOCK2 CD302 RHOG PARP14 RELB NFKB1 CTSS CLEC4E GPR84 PIK3R5 RNF213 LILRB4 TCIRG1 NADK PILRA ZNFX1
AP5B1 TAP1 IRF1 TMEM127 CD163 TNFRSF1B FCGRT GRN EMILIN2 CASP4 ARHGEF2 TNFRSF14 C3AR1 CD68 TLR4 PRKCD APOBR CYTH4 WIPF1 SIGLEC9 TNIP1 TGOLN2 CYP4F3 TMBIM1 STAT2

Set: Zygomycosis
